Organism: Mus musculus
Source: miEAA, miRBase Seed family mature

microRNAs (2):
- mmu-miR-485-5p
- mmu-miR-1962

microRNA set: GAGGCUG
